Organism: Homo sapiens
Source: miEAA, miRPathDB GO Biological process mature

microRNAs (4):
- hsa-miR-9-5p
- hsa-miR-376c-3p
- hsa-miR-199a-5p
- hsa-miR-3677-3p

microRNA set: regulation of cell projection assembly
